Compounds and their targets, Probes & Drugs
Organism: Homo sapiens

PD191656: SCN9A (biochemical pActivity 7.3; cellular pActivity 7.3)
PD192059: SCN9A (biochemical pActivity 7.3; cellular pActivity 7.3)
PD192090: SCN9A (biochemical pActivity 7.3; cellular pActivity 7.3)
PD192091: SCN9A (biochemical pActivity 7.3; cellular pActivity 7.3)
PD191732: SCN9A (biochemical pActivity 7.3; cellular pActivity 8.1)
PD189889: SCN9A (biochemical pActivity 7.4)
PD190580: SCN9A (biochemical pActivity 7.4)
PD190581: SCN9A (biochemical pActivity 7.4)
PD190697: SCN9A (biochemical pActivity 7.4)
PD190961: SCN9A (biochemical pActivity 7.4)
PD191225: SCN9A (biochemical pActivity 7.4)
PD191333: SCN9A (biochemical pActivity 7.4)
PD190387: SCN9A (biochemical pActivity 7.4); KCNH2 (biochemical pActivity 5.75); SCN5A (biochemical pActivity 7.52)
PD190400: SCN9A (biochemical pActivity 7.4); SCN5A (biochemical pActivity 6.85); KCNH2 (biochemical pActivity 5.5)
PD191096: SCN9A (biochemical pActivity 7.41)
PD191232: SCN9A (biochemical pActivity 7.41)
PD190905: SCN9A (biochemical pActivity 7.41; cellular pActivity 7.41)
PD191544: SCN9A (biochemical pActivity 7.41; cellular pActivity 7.41)
PD191903: SCN9A (biochemical pActivity 7.41; cellular pActivity 7.41)
PD190528: SCN9A (biochemical pActivity 7.41; cellular pActivity 7.76)
PD190173: SCN9A (biochemical pActivity 7.42)
PD192019: SCN9A (biochemical pActivity 7.42)
PD192048: SCN9A (biochemical pActivity 7.42)
PD189442: SCN9A (biochemical pActivity 7.42; cellular pActivity 7.42)
PD190419: SCN9A (biochemical pActivity 7.42; cellular pActivity 7.42)
PD191683: SCN9A (biochemical pActivity 7.42; cellular pActivity 7.42)
PD192325: SCN9A (biochemical pActivity 7.42; cellular pActivity 7.42)
PD191736: SCN9A (biochemical pActivity 7.43; cellular pActivity 7.43)
PD191860: SCN9A (biochemical pActivity 7.43; cellular pActivity 7.43)
PD192003: SCN9A (biochemical pActivity 7.43; cellular pActivity 7.43)
PD190966: SCN9A (biochemical pActivity 7.44)
PD191095: SCN9A (biochemical pActivity 7.46)
PD191231: SCN9A (biochemical pActivity 7.46)
PD190508: SCN9A (biochemical pActivity 7.46; cellular pActivity 7.46)
PD189928: SCN9A (biochemical pActivity 7.47)
PD190590: SCN9A (biochemical pActivity 7.47)
PD190815: SCN9A (biochemical pActivity 7.47)
PD191094: SCN9A (biochemical pActivity 7.47)
PD191230: SCN9A (biochemical pActivity 7.47)
PD191332: SCN9A (biochemical pActivity 7.47)
